Organism: Homo sapiens
Source: Harmonizome dataset DisGeNET Gene-Disease Associations
Set type: disease
Association: gene-disease associations curated from genetic association studies
Measurement: genetic association by data aggregation from genome-wide association and other genetic association studies

Genes (8):
MTMR4, HIF1A, VCAM1, GUCY1A1, ACE, TWIST2, SETD2, TMOD3

Gene list: High Altitude Pulmonary Hypertension
Link: https://www.disgenet.org/browser/0/1/0/C0340552
